Organism: Caenorhabditis elegans
Source: WormEnrichr library GO Molecular Function AutoRIF
Set type: genes linked to the term through PubMed papers that mention both

Genes (32):
gcy-35, gcy-27, cng-3, crh-1, gpa-3, flp-19, kin-2, gcy-9, grk-2, daf-28, lite-1, tax-2, odr-3, odr-1, pde-1, saeg-2, F46C5.9, osm-9, hda-2, tax-4, saeg-1, egl-43, daf-11, gcy-34, ins-7,
rgs-3, mec-10, pde-2, egl-4, gcy-33, Y45F10C.2, rgs-2

Gene set: cGMP binding (GO:0030553)
